Organism: Homo sapiens
Source: Enrichr library Azimuth 2023
Set type: marker genes of a cell type
Resource: https://azimuth.hubmapconsortium.org/

Genes (9):
- NES (nestin)
- KCNMB2 (potassium calcium-activated channel subfamily M regulatory beta subunit 2)
- CCBE1 (collagen and calcium binding EGF domains 1)
- KIT (KIT proto-oncogene, receptor tyrosine kinase)
- LAMP5 (lysosome associated membrane protein 5)
- PDGFRA (platelet derived growth factor receptor alpha)
- EYA4 (EYA transcriptional coactivator and phosphatase 4)
- MEIS2 (Meis homeobox 2)
- C8orf34 (chromosome 8 open reading frame 34)

Set: Motor Cortex-cluster-LAMP5+ NES+ Layer 1-6 GABAergic Neuron
